# ligase activity, forming carbon-carbon bonds

Organism: Homo sapiens
Source: Gene Ontology annotations
Aspect: molecular function
Evidence codes: IEA electronic annotation

Catalysis of the joining of two molecules via a carbon-carbon bond, with the concomitant hydrolysis of the diphosphate bond in ATP or a similar triphosphate.

Genes annotated directly (1):
- PCCA (propionyl-CoA carboxylase subunit alpha): enables, IEA

Further genes annotated to more specific terms (6):
ACACA ACACB MCCC1 MCCC2 PC PCCB

Identifier: GO:0016885
Parent terms: is a ligase activity
Child terms with annotated genes: pyruvate carboxylase activity (1); CoA carboxylase activity (6)
